Organism: Saccharomyces cerevisiae
Source: YeastEnrichr library GO Biological Process 2018
Set type: genes annotated to a Gene Ontology biological process

Genes (23):
AVO1, AVO2, BIT2, BIT61, EGO2, KOG1, KSP1, LST8, MDS3, NPR3, OMA1, SAP190, SIT4, SLM1, SLM2, STM1, TAP42, TCO89, TIP41, TOR1, TOR2, TSC11, VPS64

Set: TOR signaling (GO:0031929)
